Organism: Caenorhabditis elegans
Source: WormEnrichr library Coexpression Predicted GO Cellular Component 2018
Set type: genes predicted for the term from their co-expression with genes already linked to it

Genes (78):
hcp-6, sas-5, cyn-8, fzy-1, C55A1.1, nhr-2, T07F10.3, egl-18, F38C2.7, sld-5, rsp-6, apc-11, lin-37, syf-2, fkh-10, str-88, mdt-18, taf-10, nrde-3, cdl-1, efl-1, pcn-1, rsp-2, dnj-11, act-2,
cir-1, ZK1053.7, adr-2, tads-1, fbxl-2, ZK856.11, ran-1, str-250, lin-65, ztf-11, rfc-1, rsp-3, rfc-3, ceh-39, ccch-5, sur-6, ctf-4, orc-2, str-102, hel-1, syp-3, ash-2, smu-2, tba-1, ccdc-55,
ceh-21, mdf-2, str-136, str-101, cul-1, top-1, epg-6, prp-40, gcna-1, lin-53, R09D1.13, mrg-1, spr-3, sorf-1, pap-1, str-217, snrp-3, adbp-1, glb-26, cec-3, rbm-22, tbb-2, Y94A7B.11, zen-4, thoc-5,
pdk-1, cyb-1, hasp-1

Set: Cdc73/Paf1 complex (GO:0016593)
